GO term: positive regulation of lung ciliated cell differentiation
Species: Macaca mulatta
Database: Gene Ontology annotations
Description: Any process that activates or increases the frequency, rate or extent of lung ciliated cell differentiation.
Identifier: GO:1901248
Synonyms: up regulation of lung ciliated cell differentiation; up-regulation of lung ciliated cell differentiation; upregulation of lung ciliated cell differentiation
Parent terms: is a positive regulation of epithelial cell differentiation; is a positive regulation of multicellular organismal process; is a regulation of lung ciliated cell differentiation
Regulates: positively regulates lung ciliated cell differentiation
Aspect: biological process
Evidence codes: IEA electronic annotation

Genes annotated directly (2):
- FOXJ1 (forkhead box J1): involved in, IEA
- TP73 (tumor protein p73): involved in, IEA
